Organism: Homo sapiens
Source: Enrichr library Virus-Host PPI P-HIPSTer 2020
Set type: human proteins that interact, or are predicted to interact, with a virus or viral protein
Resource: http://phipster.org/

Genes (33):
- SELP (selectin P)
- CD101 (CD101 molecule)
- STAT1 (signal transducer and activator of transcription 1)
- CSMD2 (CUB and Sushi multiple domains 2)
- IGSF3 (immunoglobulin superfamily member 3)
- SFN (stratifin)
- YWHAG (tyrosine 3-monooxygenase/tryptophan 5-monooxygenase activation protein gamma)
- TIMD4 (T cell immunoglobulin and mucin domain containing 4)
- YWHAQ (tyrosine 3-monooxygenase/tryptophan 5-monooxygenase activation protein theta)
- GRB2 (growth factor receptor bound protein 2)
- FN1 (fibronectin 1)
- CD46 (CD46 molecule)
- YWHAZ (tyrosine 3-monooxygenase/tryptophan 5-monooxygenase activation protein zeta)
- CSNK2A1 (casein kinase 2 alpha 1)
- SVEP1 (sushi, von Willebrand factor type A, EGF and pentraxin domain containing 1)
- ESR1 (estrogen receptor 1)
- CSMD3 (CUB and Sushi multiple domains 3)
- SRC (SRC proto-oncogene, non-receptor tyrosine kinase)
- YWHAE (tyrosine 3-monooxygenase/tryptophan 5-monooxygenase activation protein epsilon)
- CSMD1 (CUB and Sushi multiple domains 1)
- NPM1 (nucleophosmin 1)
- CD8A (CD8 subunit alpha)
- ICAM1 (intercellular adhesion molecule 1)
- CD55 (CD55 molecule (Cromer blood group))
- LAMA2 (laminin subunit alpha 2)
- STAT3 (signal transducer and activator of transcription 3)
- YWHAB (tyrosine 3-monooxygenase/tryptophan 5-monooxygenase activation protein beta)
- BAG3 (BAG cochaperone 3)
- C4BPA (complement component 4 binding protein alpha)
- APP (amyloid beta precursor protein)
- ELAVL1 (ELAV like RNA binding protein 1)
- CFHR4 (complement factor H related 4)
- YWHAH (tyrosine 3-monooxygenase/tryptophan 5-monooxygenase activation protein eta)

Set: Human rhinovirus B6 1B (VP2)
